# response to cortisone

Organism: Homo sapiens
Source: Gene Ontology annotations
Aspect: biological process
Evidence codes: IEA electronic annotation

Any process that results in a change in state or activity of a cell or an organism (in terms of movement, secretion, enzyme production, gene expression, etc.) as a result of a cortisone stimulus. Cortisone is a natural glucocorticoid steroid hormone that is metabolically convertible to cortisol. Cortisone is synthesized from cholesterol in the cortex of the adrenal gland under the stimulation of adrenocorticotropin hormone (ACTH). The main physiological effect of cortisone is on carbohydrate metabolism; it can stimulate increased glucose release from the liver, increased liver glycogen synthesis, and decreased utilization of glucose by the tissues.

Genes annotated directly (1):
- GLB1 (galactosidase beta 1): involved in, IEA

Identifier: GO:0051413
Synonyms: response to cortisone stimulus
Parent terms: is a response to glucocorticoid; is a response to alcohol; is a response to ketone
